Organism: Candida albicans SC5314
Source: Gene Ontology annotations
Aspect: biological process
Evidence codes: IEA electronic annotation

Genes annotated directly (1):
- RAD16 (DNA repair protein): acts upstream of or within, IEA

GO term: pyrimidine dimer repair by nucleotide-excision repair
The repair of UV-induced T-T, C-T, and C-C dimers by the recognition and removal of the damaged DNA strand from the DNA helix as an oligonucleotide. The small gap left in the DNA helix is filled in by the sequential action of DNA polymerase and DNA ligase.
Identifier: GO:0000720
Parent terms: is a nucleotide-excision repair; is a pyrimidine dimer repair
